Organism: Canis lupus familiaris
Source: Gene Ontology annotations
Aspect: biological process
Evidence codes: IEA electronic annotation

Genes annotated directly (1):
- FAP (fibroblast activation protein alpha): involved in, IEA

Further genes annotated to more specific terms (7):
ADTRP, EMILIN1, NOTCH1, RECK, TIMP3, TGFBR3, TNFRSF1B

GO term: negative regulation of extracellular matrix organization
Any process that stops, prevents or reduces the frequency, rate or extent of extracellular matrix organization.
Identifier: GO:1903054
Synonyms: down regulation of extracellular matrix organisation; down regulation of extracellular matrix organization; down-regulation of extracellular matrix organisation; down-regulation of extracellular matrix organization; downregulation of extracellular matrix organisation; downregulation of extracellular matrix organization
Parent terms: is a negative regulation of cellular component organization; is a regulation of extracellular matrix organization
Regulates: negatively regulates extracellular matrix organization
Child terms with annotated genes: negative regulation of extracellular matrix constituent secretion (3); negative regulation of extracellular matrix disassembly (3); negative regulation of extracellular matrix assembly (1); negative regulation of collagen fibril organization (1)
